Organism: Escherichia coli K-12
Source: Gene Ontology annotations
Aspect: molecular function
Evidence codes: IDA direct assay; IEA electronic annotation

Genes annotated directly (1):
- xylB (xylulokinase): enables, IDA PMID:17123542; IEA

GO term: D-xylulokinase activity
Catalysis of the reaction: D-xylulose + ATP = D-xylulose 5-phosphate + ADP + H+.
Identifier: GO:0004856
Parent terms: is a phosphotransferase activity, alcohol group as acceptor; is a carbohydrate kinase activity
